Compound: GW561436X
Species: Homo sapiens
Database: Probes & Drugs

Targets (8):
- CDC42BPG (CDC42 binding protein kinase gamma): inhibitor; biochemical pActivity 5.93
- GAK (cyclin G associated kinase): inhibitor; biochemical pActivity 6.19
- MAPK10 (mitogen-activated protein kinase 10): inhibitor; biochemical pActivity 6.11
- MAPK14 (mitogen-activated protein kinase 14): inhibitor; biochemical pActivity 6.45
- MAPK9 (mitogen-activated protein kinase 9): inhibitor; biochemical pActivity 5.96
- MAPKAPK2 (MAPK activated protein kinase 2): inhibitor; biochemical pActivity 6.38
- NQO1 (NAD(P)H quinone dehydrogenase 1): inhibitor; biochemical pActivity 5.65
- TNIK (TRAF2 and NCK interacting kinase): inhibitor; biochemical pActivity 6.18
